Organism: Homo sapiens
Source: singleCellBase
Tissue: Colon

Markers, PMID 31730855 (34):
- AAK1 (AP2 associated kinase 1)
- ABHD17A (abhydrolase domain containing 17A, depalmitoylase)
- ABI3 (ABI family member 3)
- ABLIM1 (actin binding LIM protein 1)
- ABRACL (ABRA C-terminal like)
- AC092580.4
- ACAP1 (ArfGAP with coiled-coil, ankyrin repeat and PH domains 1)
- ACTB (actin beta)
- ACTN1 (actinin alpha 1)
- ADGRE5 (adhesion G protein-coupled receptor E5)
- AKAP13 (A-kinase anchoring protein 13)
- AKNA (AT-hook transcription factor)
- ALOX5AP (arachidonate 5-lipoxygenase activating protein)
- ANKRD12 (ankyrin repeat domain 12)
- ANXA1 (annexin A1)
- ANXA2R (annexin A2 receptor)
- AOAH (acyloxyacyl hydrolase)
- AP3M2 (adaptor related protein complex 3 subunit mu 2)
- APBB1IP (amyloid beta precursor protein binding family B member 1 interacting protein)
- APMAP (adipocyte plasma membrane associated protein)
- APOL6 (apolipoprotein L6)
- APRT (adenine phosphoribosyltransferase)
- AQP3 (aquaporin 3 (Gill blood group))
- ARAP2 (ArfGAP with RhoGAP domain, ankyrin repeat and PH domain 2)
- ARF6 (ARF GTPase 6)
- ARHGAP15 (Rho GTPase activating protein 15)
- ARHGAP9 (Rho GTPase activating protein 9)
- ARHGDIB (Rho GDP dissociation inhibitor beta)
- ARHGEF1 (Rho guanine nucleotide exchange factor 1)
- ARHGEF3 (Rho guanine nucleotide exchange factor 3)
- ARID4B (AT-rich interaction domain 4B)
- ARID5A (AT-rich interaction domain 5A)
- ARL
- TLE5 (TLE family member 5, transcriptional modulator)

Markers, PMID 31730855 (35):
ADAMTS17 ADGRG3 B3GNT7 CD247 CD7 CDH17 CEBPD CLECL1 ENTPD1 FAM3C FCER1G FGR FUCA1 GNLY GRAMD2B GZMA HES4 HOPX IRF8 KIR2DL4 KLHL23 KLRF2 KRT81 KRT86 LAT2
LDB2 LDLRAD4 MAP3K8 NKG PLCG2 RP11-32B5.7 SH2D1B TMIGD2 TYROBP ZBTB16

Markers, PMID 31730855 (34):
- AAK1 (AP2 associated kinase 1)
- ABHD17A (abhydrolase domain containing 17A, depalmitoylase)
- ABI3 (ABI family member 3)
- ABLIM1 (actin binding LIM protein 1)
- ABRACL (ABRA C-terminal like)
- AC092580.4
- ACAP1 (ArfGAP with coiled-coil, ankyrin repeat and PH domains 1)
- ACTB (actin beta)
- ACTN1 (actinin alpha 1)
- ADGRE5 (adhesion G protein-coupled receptor E5)
- AKAP13 (A-kinase anchoring protein 13)
- AKNA (AT-hook transcription factor)
- ALOX5AP (arachidonate 5-lipoxygenase activating protein)
- ANKRD12 (ankyrin repeat domain 12)
- ANXA1 (annexin A1)
- ANXA2R (annexin A2 receptor)
- AOAH (acyloxyacyl hydrolase)
- AP3M2 (adaptor related protein complex 3 subunit mu 2)
- APBB1IP (amyloid beta precursor protein binding family B member 1 interacting protein)
- APMAP (adipocyte plasma membrane associated protein)
- APOL6 (apolipoprotein L6)
- APRT (adenine phosphoribosyltransferase)
- AQP3 (aquaporin 3 (Gill blood group))
- ARAP2 (ArfGAP with RhoGAP domain, ankyrin repeat and PH domain 2)
- ARF6 (ARF GTPase 6)
- ARHGAP15 (Rho GTPase activating protein 15)
- ARHGAP9 (Rho GTPase activating protein 9)
- ARHGDIB (Rho GDP dissociation inhibitor beta)
- ARHGEF1 (Rho guanine nucleotide exchange factor 1)
- ARHGEF3 (Rho guanine nucleotide exchange factor 3)
- ARID4B (AT-rich interaction domain 4B)
- ARID5A (AT-rich interaction domain 5A)
- ARL
- TLE5 (TLE family member 5, transcriptional modulator)

Markers, PMID 31730855 (35):
- ADAMTS17 (ADAM metallopeptidase with thrombospondin type 1 motif 17)
- KIR2DL4 (killer cell immunoglobulin like receptor, two Ig domains and long cytoplasmic tail 4)
- FUCA1 (alpha-L-fucosidase 1)
- FAM3C (FAM3 metabolism regulating signaling molecule C)
- GNLY (granulysin)
- B3GNT7 (UDP-GlcNAc:betaGal beta-1,3-N-acetylglucosaminyltransferase 7)
- LDLRAD4 (low density lipoprotein receptor class A domain containing 4)
- CDH17 (cadherin 17)
- TYROBP (transmembrane immune signaling adaptor TYROBP)
- MAP3K8 (mitogen-activated protein kinase kinase kinase 8)
- TMIGD2 (transmembrane and immunoglobulin domain containing 2)
- CD247 (CD247 molecule)
- NKG
- SH2D1B (SH2 domain containing 1B)
- KLRF2 (killer cell lectin like receptor F2)
- LAT2 (linker for activation of T cells family member 2)
- KRT81 (keratin 81)
- LDB2 (LIM domain binding 2)
- CD7 (CD7 molecule)
- FGR (FGR proto-oncogene, Src family tyrosine kinase)
- GZMA (granzyme A)
- GRAMD2B (GRAM domain containing 2B)
- ENTPD1 (ectonucleoside triphosphate diphosphohydrolase 1)
- KLHL23 (kelch like family member 23)
- IRF8 (interferon regulatory factor 8)
- CEBPD (CCAAT enhancer binding protein delta)
- FCER1G (Fc epsilon receptor Ig)
- HES4 (hes family bHLH transcription factor 4)
- ADGRG3 (adhesion G protein-coupled receptor G3)
- HOPX (HOP homeobox)
- PLCG2 (phospholipase C gamma 2)
- KRT86 (keratin 86)
- ZBTB16 (zinc finger and BTB domain containing 16)
- CLECL1 (C-type lectin like 1)
- RP11-32B5.7

Markers, PMID 32451460 (1):
- CD3D (CD3 delta subunit of T-cell receptor complex)

Cell type: Natural killer T (NKT) cells, Colon
Papers: Mucosal Profiling of Pediatric-Onset Colitis and IBD Reveals Common Pathogenics and Therapeutic Pathways | Lineage-dependent gene expression programs influence the immune landscape of colorectal cancer
